Gene set: muscle organ development (GO:0007517)
Species: Caenorhabditis elegans
Database: WormEnrichr library GO Biological Process AutoRIF Predicted zscore
Set type: genes predicted for the term from their co-expression with genes already linked to it

Genes (200):
ace-3, acy-1, aex-3, agr-1, apb-1, apl-1, ark-1, asd-2, atgp-1, B0286.1, B0353.1, bam-2, C02B10.3, C05E11.3, C11E4.6, C13F10.1, C14H10.2, C17H11.6, C24A3.2, C29H12.6, C32D5.7, C35E7.4, ccb-1, ccep-290, cdgs-1,
cdh-9, ceh-48, cest-16, che-3, clc-5, clc-6, clip-1, cmd-1, cnb-1, cog-1, cpna-5, csnk-1, ctbp-1, cwn-2, daf-19, dep-1, dhcr-7, dsh-1, dyc-1, eat-16, efn-2, egl-19, egl-30, ensh-1, eva-1,
exc-7, F11D5.1, F13H10.5, F14B8.6, F20D6.10, F26F12.3, F26F12.4, F28E10.1, F33G12.6, F42C5.9, F43B10.1, F45E1.1, F53A10.2, F54E4.3, F56C9.8, F57A8.1, fhod-1, flcn-1, fmil-1, fos-1, frm-3, ftt-2, gar-3, gei-13, gei-15,
gid-2, gldi-7, goa-1, gsa-1, hlh-30, ift-81, insc-1, inx-1, jkk-1, jmjd-3.1, jph-1, K05F1.6, K09F5.6, kin-29, ldb-1, let-522, lron-13, ltd-1, M117.1, magu-2, magu-4, maph-9, mapk-15, marc-4, math-41,
mec-2, mig-39, miz-1, mtcl-1, nab-1, ndx-1, nhr-1, nhr-100, nhr-31, nlf-1, nlr-1, nsy-4, pac-1, pitp-1, plx-2, pptr-1, pqn-18, pqn-73, pros-1, ptb-1, ptp-1, ptp-3, ptp-4A2, ptr-5, R06A10.4,
rcan-1, rfip-1, rga-5, rgs-1, rgs-6, rhgf-2, ric-3, rrc-1, rsbp-1, sad-1, sem-4, set-19, slo-1, smp-1, snf-11, sng-1, sol-1, somi-1, spv-1, ssu-2, stn-1, sup-12, sup-37, svh-5, svop-1,
syd-1, T13C2.3, T13H5.1, T14B1.1, T15B12.1, T19C3.4, T20F5.4, T24B8.4, T28D6.4, tag-278, tmc-2, tmd-2, tni-1, tnt-3, tsp-11, tsp-20, ttbk-7, twk-13, twk-18, twk-31, uig-1, unc-1, unc-112, unc-115, unc-129,
unc-41, unc-43, unc-6, unc-70, unc-83, unc-95, unc-96, vab-3, vab-9, W03G11.4, W05F2.4, W06F12.2, W06H8.6, wrk-1, Y102A11A.2, Y64G10A.7, Y67A10A.7, Y67D8C.9, Y73F8A.5, Y97E10AR.1, zag-1, ZC449.5, ZC487.1, ZK265.7, ZK287.1
